Organism: Drosophila melanogaster
Source: FlyEnrichr library GO Biological Process GeneRIF
Set type: genes linked to the term through PubMed papers that mention both

Genes (14):
- yki (yorkie)
- mir-125 (mir-125 stem loop)
- EcR (Ecdysone receptor)
- ban
- Eip74EF (Ecdysone-induced protein 74EF)
- wts (warts)
- Gclc (Glutamate-cysteine ligase catalytic subunit)
- Ada (Adenosine deaminase)
- ftz-f1 (ftz transcription factor 1)
- chinmo (Chronologically inappropriate morphogenesis)
- Sgs3 (Salivary gland secretion 3)
- N (Notch)
- DopEcR (Dopamine/Ecdysteroid receptor)
- prd (paired)

Gene list: ecdysteroid biosynthetic process (GO:0045456)
